# malate dehydrogenase (decarboxylating) (NAD+) activity

Organism: Saccharomyces cerevisiae S288C
Source: Gene Ontology annotations
Aspect: molecular function
Evidence codes: IBA biological aspect of ancestor; IEA electronic annotation; ISS sequence or structural similarity

Catalysis of the reaction: (S)-malate + NAD+ = pyruvate + CO2 + NADH.

Genes annotated directly (1):
- MAE1 (malate dehydrogenase (oxaloacetate-decarboxylating)): enables, ISS; IBA; IEA

Identifier: GO:0004471
Synonyms: malate dehydrogenase (oxaloacetate-decarboxylating) activity
Parent terms: is a malic enzyme activity; is a oxidoreductase activity, acting on the CH-OH group of donors, NAD or NADP as acceptor
